Organism: Canis lupus familiaris
Source: Gene Ontology annotations
Aspect: cellular component
Evidence codes: IBA biological aspect of ancestor; IDA direct assay; IEA electronic annotation; ISS sequence or structural similarity

Genes annotated directly (13):
- CD34 (CD34 molecule): located in, ISS
- CHMP2B (charged multivesicular body protein 2B): colocalizes with, IEA
- CLN3 (CLN3 lysosomal/endosomal transmembrane protein, battenin): is active in, IBA | located in, IEA; ISS
- CTSC (cathepsin C): is active in, IBA | located in, IEA; ISS
- CTSD (cathepsin D): is active in, IBA | located in, IEA; ISS
- GALC (galactosylceramidase): located in, IEA | is active in, IBA
- GALNS (galactosamine (N-acetyl)-6-sulfatase): is active in, IEA | located in, IEA; ISS
- GLB1 (galactosidase beta 1): is active in, IEA | located in, ISS; IEA
- KLHL22 (kelch like family member 22): colocalizes with, IEA | located in, IEA
- PLA2G15 (phospholipase A2 group XV): located in, IDA PMID:11790796; IEA
- PLD3 (phospholipase D family member 3): is active in, IEA | located in, IEA
- RAB12 (RAB12, member RAS oncogene family): located in, ISS
- TPP1 (tripeptidyl peptidase 1): is active in, IBA | located in, IEA; ISS; ISS PMID:14609438

Genes annotated directly: is active in, IEA (6):
BLOC1S2 COL6A1 DBNDD2 HYAL4 IRGQ TMEM163

Genes annotated directly: located in, IEA (151):
A0A8I3MXD9, A0A8I3N174, A0A8I3N1E5, A0A8I3P4S2, A0A8I3S3H5, A0A8I3S3K3, ABCA5, ABCB9, ACE, ADA, ANK2, ANK3, ANKRD27, AP5M1, ARL8B, ARRDC3, ARSA, ASAH1, ATP13A2, ATP6AP2, BACE1, BCL10, C9orf72, CAPN1, CAPN2,
CD164, CD63, CD68, CD74, CHID1, CLTA, CLTC, CPQ, CRYAB, CTBS, CTNS, CTSA, CTSB, CTSF, CTSG, CTSH, CTSO, DEPDC5, DNASE2, DNASE2B, DRAM2, DTX3L, ELAPOR1, FUCA2, GAA,
GABARAP, GBA1, GGA3, GLA, GPC3, GRN, GUSB, HAS2, HCK, HPSE, IFNAR1, IL4I1, INSR, KCMF1, KCNQ1, LAMP1, LAMP2, LAMP3, LAMP5, LAMTOR4, LDLR, LGMN, LMBRD1, LOC119877428, LRRK2,
MANBA, MARCHF3, MCOLN1, MCRS1, MEAK7, MPO, MTOR, NAGA, NBR1, NCSTN, NPC1, NPRL3, PCYOX1, PDE1C, PIP4K2A, PLBD1, PLBD2, PLD1, PLD4, PPT2, RAB29, RAB38, RAB7B, RAB8B, RAB9B,
RASEF, RB1CC1, RNF183, RPS6KC1, RPTOR, RUFY4, SCARB2, SHKBP1, SIAE, SIDT2, SLC11A1, SLC35F6, SLC38A9, SLC48A1, SLCO2A1, SMURF2, SNX14, SNX16, SORL1, SORT1, SPG11, SQSTM1, SYT11, TCIRG1, TLR7,
TLR8, TMEM106B, TMEM192, TMEM59, TMEM97, TPCN2, TRIM29, TRIP10, TRPM2, TRPV3, TSC2, UVRAG, VAMP8, VMA12, VMA21, VMA22, VPS13C, VPS16, VPS41, VPS4A, WDR45B, WDR48, WWOX, ZFYVE26, ZNRF1,
ZNRF2

Genes annotated directly: is active in, IBA (5):
- SLC17A5 (solute carrier family 17 member 5)
- NEU3 (neuraminidase 3)
- NEU2 (neuraminidase 2)
- LYST (lysosomal trafficking regulator)
- VPS33B

Genes annotated directly: is active in, IBA | located in, IEA (42):
- A0A8I3PBX9
- ACP2 (acid phosphatase 2, lysosomal)
- ACP4 (acid phosphatase 4)
- AGA (aspartylglucosaminidase)
- AP5S1 (adaptor related protein complex 5 subunit sigma 1)
- CST7 (cystatin F)
- DPP7 (dipeptidyl peptidase 7)
- DRAM1 (DNA damage regulated autophagy modulator 1)
- EPDR1 (ependymin related 1)
- EPG5 (ectopic P-granules 5 autophagy tethering factor)
- FYCO1 (FYVE and coiled-coil domain autophagy adaptor 1)
- GLMP (glycosylated lysosomal membrane protein)
- GNS (glucosamine (N-acetyl)-6-sulfatase)
- HEXA (hexosaminidase subunit alpha)
- HEXB (hexosaminidase subunit beta)
- IFI30 (IFI30 lysosomal thiol reductase)
- LAMTOR5 (late endosomal/lysosomal adaptor, MAPK and MTOR activator 5)
- LOC102156380 (ragulator complex protein LAMTOR5-like)
- LOC119878448 (dipeptidyl peptidase 1-like)
- MAN2B1 (mannosidase alpha class 2B member 1)
- MFSD1 (major facilitator superfamily domain containing 1)
- NAPSA (napsin A aspartic peptidase)
- NEU1 (neuraminidase 1)
- NEU4 (neuraminidase 4)
- PLEKHF1 (pleckstrin homology and FYVE domain containing 1)
- PPT1 (palmitoyl-protein thioesterase 1)
- PRCP (prolylcarboxypeptidase)
- PRSS16 (serine protease 16)
- PSAP (prosaposin)
- RAB32 (RAB32, member RAS oncogene family)
- RAB7A (RAB7A, member RAS oncogene family)
- RAB9A (RAB9A, member RAS oncogene family)
- RILP (Rab interacting lysosomal protein)
- RRAGA (Ras related GTP binding A)
- RRAGB (Ras related GTP binding B)
- RRAGC (Ras related GTP binding C)
- RRAGD (Ras related GTP binding D)
- SGSH (N-sulfoglucosamine sulfohydrolase)
- SIDT1 (SID1 transmembrane family member 1)
- SMPD1 (sphingomyelin phosphodiesterase 1)
- UNC93B1 (unc-93 homolog B1, TLR signaling regulator)
- VPS33A (VPS33A core subunit of CORVET and HOPS complexes)

Genes annotated directly: located in, IEA; ISS (8):
- ARSG (arylsulfatase G)
- CLN5 (CLN5 intracellular trafficking protein)
- CTSS (cathepsin S)
- FUCA1 (alpha-L-fucosidase 1)
- IL1B (interleukin 1 beta)
- MFSD12 (major facilitator superfamily domain containing 12)
- RAB10 (RAB10, member RAS oncogene family)
- TLR9 (toll like receptor 9)

Genes annotated directly: located in, ISS; IEA (10):
- GRIN2B (glutamate ionotropic receptor NMDA type subunit 2B)
- CTSK (cathepsin K)
- NPC2 (NPC intracellular cholesterol transporter 2)
- CTSV (cathepsin V)
- CXCR4 (C-X-C motif chemokine receptor 4)
- IDUA (alpha-L-iduronidase)
- FTH1 (ferritin heavy chain 1)
- ARSK (arylsulfatase family member K)
- RAB8A (RAB8A, member RAS oncogene family)
- RAB27A (RAB27A, member RAS oncogene family)

Further genes annotated to more specific terms (201):
TMEM45B, VOPP1, CYBRD1, A0A8I3S221, VAMP7, NPRL2, MARCHF1, CD1D, IDS, BORCS5, PDGFRB, A0A8I3PB96, SLC39A8, OCLN, SLC30A2, TM4SF5, TFEB, ATP6V0D1, CHMP7, CLCN6, ABHD6, ATP6V1A, MYO7A, ATP6AP1, TAB2,
MFSD8, LITAFD, PIP4P2, FASLG, A0A8I3QCF9, SLC29A3, RAP2A, A0A8I3NLV3, LRRC8E, SESN2, PI4K2B, SZT2, KCNK6, FNIP1, WDR59, MROH1, CYB561, RAB44, PI4K2A, TM9SF1, SLC7A11, GPR137, WDR81, LRRC8A, SEC13,
SLC38A7, SPPL2C, OSBPL10, TSPAN1, CLCN7, CUBN, GPR137B, SPNS1, MIOS, CLCN4, FFAR4, MARCHF8, TIAL1, OSBPL9, A0A8I3P4A1, FTL, VPS13A, CHMP4C, NAGLU, LRBA, FLCN, NKG7, CLCN3, A0A8I3Q620, HLA-DMB,
B2M, AP5B1, TMEM165, VPS11, RAB30, ATP6V1C2, TSC1, SLC45A1, ITM2C, HGSNAT, SLC11A2, TPCN1, A0A8I3PTF6, STARD3NL, SYT7, TBC1D7, LAMTOR1, HPS6, MLST8, MITF, ARF5, LAPTM4B, TECPR1, GZMB, CALR,
LOC119877130, SNAP23, OSBPL11, SLC46A3, SAR1A, RNF13, DLA-DQA1, VTI1B, HPS4, KICS2, RAB39A, STXBP2, WDR24, CHMP3, STARD3, HLA-DOA, ATP1B1, SLC30A3, ABCB6, SLC17A9, BORCS8, RAB39B, SLC2A6, SLC30A10, CHMP2A,
WDR41, LOC119869278, CHMP4A, PRMT1, LOC102154317, RMC1, LITAF, SLC15A4, SLC30A4, LAPTM5, ITFG2, PRKCD, TMBIM1, GPR137C, SRGN, ATRAID, GPR143, VPS18, SPAG9, P2RX4, TMEM9B, ATP10B, ATP1A1, NSG1, SLC66A1,
TFE3, FNIP2, STX17, RHEB, RNF167, PRF1, SLC37A3, ATP6V0C, MAPKAP1, RNASET2, ATP6V1C1, TMEM9, BRI3, PLEKHM2, PIP4P1, TM6SF1, TMEM79, SNRNP70, GNLY, LAPTM4A, HLA-DQB2, ATP6V1H, ABCD1, TRIM23, SLC49A4,
CDIP1, ARL8A, SAR1B, ATP6V1D, SLC12A9, M6PR, A0A8I3N4V5, MCOLN3, MARCHF2, DLA-DRB1, A0A8I3QZI7, LOC484507, OSTM1, SLC26A11, SPPL2B, SPPL2A, CYB561A3, SLC39A14, CHMP1A, LAMTOR2, A0A8I3NVK3, PLEKHM1, PLA2G4E, A0A8I3P6S7, ATP6V0D2,
HLA-DMA

GO term: lysosome
A small lytic vacuole that has cell cycle-independent morphology found in most animal cells and that contains a variety of hydrolases, most of which have their maximal activities in the pH range 5-6. The contained enzymes display latency if properly isolated. About 40 different lysosomal hydrolases are known and lysosomes have a great variety of morphologies and functions.
Identifier: GO:0005764
Parent terms: is a lytic vacuole
Child terms with annotated genes: lysosomal membrane (238); primary lysosome (6); secondary lysosome (14); endolysosome (9); mast cell granule (1); lysosomal lumen (18); cytolytic granule (10)
